# receptor localization to synapse

Organism: Bos taurus
Source: Gene Ontology annotations
Aspect: biological process
Evidence codes: IEA electronic annotation

Any process in which a receptor is transported to, and/or maintained at the synapse, the junction between a nerve fiber of one neuron and another neuron or muscle fiber or glial cell.

Genes annotated directly (1):
- RELN (reelin): involved in, IEA

Further genes annotated to more specific terms (30):
- NETO2 (neuropilin and tolloid like 2)
- RAB11A (RAB11A, member RAS oncogene family)
- NETO1 (neuropilin and tolloid like 1)
- LHFPL4 (LHFPL tetraspan subfamily member 4)
- SACM1L (SAC1 like phosphatidylinositide phosphatase)
- KIF3B (kinesin family member 3B)
- DLG4 (discs large MAGUK scaffold protein 4)
- NSG1 (neuronal vesicle trafficking associated 1)
- ERBB2 (erb-b2 receptor tyrosine kinase 2)
- KIF5A (kinesin family member 5A)
- CACNG8 (calcium voltage-gated channel auxiliary subunit gamma 8)
- SHISA6 (shisa family member 6)
- CACNG4 (calcium voltage-gated channel auxiliary subunit gamma 4)
- RAB8A (RAB8A, member RAS oncogene family)
- MKLN1 (muskelin 1)
- RAPSN (receptor associated protein of the synapse)
- C1QL3 (complement C1q like 3)
- C1QL2 (complement C1q like 2)
- CACNG5 (calcium voltage-gated channel auxiliary subunit gamma 5)
- LRRC7 (leucine rich repeat containing 7)
- CACNG7 (calcium voltage-gated channel auxiliary subunit gamma 7)
- ERBIN (erbb2 interacting protein)
- SCRIB (scribble planar cell polarity protein)
- GRIP2 (glutamate receptor interacting protein 2)
- CACNG3 (calcium voltage-gated channel auxiliary subunit gamma 3)
- CNIH3 (cornichon family AMPA receptor auxiliary protein 3)
- VWC2 (von Willebrand factor C domain containing 2)
- DLG2 (discs large MAGUK scaffold protein 2)
- STX3 (syntaxin 3)
- KIFAP3 (kinesin associated protein 3)

Identifier: GO:0097120
Synonyms: receptor localisation to synapse
Parent terms: is a localization
Child terms with annotated genes: neurotransmitter receptor transport postsynaptic membrane to endosome (1); neurotransmitter receptor transport to postsynaptic membrane (9); postsynaptic neurotransmitter receptor diffusion trapping (6); anterograde dendritic transport of neurotransmitter receptor complex (3); neurotransmitter receptor localization to postsynaptic specialization membrane (13); anterograde axonal transport of neurotransmitter receptor complex (1)
